Protein mono-ADP-ribosyltransferase TIPARP (TIPARP)
Therapeutic Target Database, clinical trial target

Gene: TIPARP
Synonyms: ADP-ribosyltransferase diphtheria toxin-like 14; ARTD14; Poly [ADP-ribose] polymerase 7; PARP-7; TCDD-inducible poly [ADP-ribose] polymerase
EC number: EC 2.4.2.-
Function: ADP-ribosyltransferase that mediates mono-ADP-ribosylation of glutamate, aspartate and cysteine residues on target proteins. Acts as a negative regulator of AHR by mediating mono-ADP-ribosylation of AHR, leading to inhibit transcription activator activity of AHR.

Drugs by highest clinical status
Phase 1: RBN-2397
